Organism: Xenopus tropicalis
Source: Gene Ontology annotations
Aspect: molecular function
Evidence codes: IBA biological aspect of ancestor

Genes annotated directly (1):
- jmjd6 (jumonji domain containing 6): enables, IBA

GO term: histone H4R3 demethylase activity
Catalysis of the removal of the methyl group from a modified arginine residue at position 3 of the histone H4 protein. This is a dioxygenase reaction that is dependent on Fe(II) and 2-oxoglutarate.
Identifier: GO:0033749
Synonyms: histone demethylase activity (H4-R3 specific); histone H4-methyl-arginine-3 demethylase activity; histone H4R3me demethylase activity
Parent terms: is a 2-oxoglutarate-dependent dioxygenase activity; is a histone H4 demethylase activity
